Organism: Caenorhabditis elegans
Source: WormBase anatomy annotations

Genes expressed here (1):
- cyp-33E2 (CYtochrome P450 family): WBPaper00038127

Genes expressed here: enriched, WBPaper00061340 (300):
T22A3.6, gfi-2, scd-1, pax-1, Y70C5C.1, nhr-186, ZK131.11, ZK262.2, F26F12.4, dnj-27, spi-1, Y17G9A.4, C05A9.2, peb-1, F43G6.16, M04C9.3, lgc-27, F53B3.3, C23H3.9, nfki-1, dhs-25, aat-1, dsl-7, Y65A5A.1, sulp-3,
hgap-2, F55A11.1, Y73F4A.2, chts-1, pha-4, sssh-1, ZK899.2, sptl-2, F16F9.1, vacl-14, F35H10.10, T24F1.7, nhr-201, R09E10.5, zig-4, str-173, inx-6, F49E10.2, ZK863.8, M03D4.4, kin-33, slc-30A5, inx-10, vav-1, pdi-1,
T03F7.7, crp-1, gly-5, rsf-1, T27F6.6, eya-1, par-3, T14G8.3, C06B8.7, F57B1.6, nhr-66, F01F1.15, nspg-1, rfip-2, ZK742.4, dnj-24, Y67D8C.9, rfk-1, nmgp-1, lgc-11, sph-1, ajm-1, ceh-2, nhr-130, pdi-6,
C18B10.6, ttx-1, Y51H7C.10, nas-33, F30H5.3, plpr-1, ceh-34, igcm-4, nhr-206, srdf-2.2, fbxc-38, F56C9.8, gadr-3, fbxc-25, T12G3.4, F09B12.7, C47D12.4, itm-2, C34B2.11, ceh-45, tbc-3, nrfl-1, F08C6.5, prmn-1, aaim-1,
srlf-27, C10B5.3, cdh-8, src-2, elo-6, M153.5, frm-2, trap-3, T09B4.4, T16G12.8, fkh-6, hsp-17, W05B2.2, ZK265.7, fbxb-91, Y47G6A.32, cest-17, ZC443.4, fre-1, cest-35.1, pitr-6, nsph-1.2, dao-6, gst-3, K04G2.12,
Y59C2A.2, ret-1, F09E10.6, kal-1, B0302.5, F07H5.13, magu-2, cars-1, mig-13, W01C9.1, C53C11.2, igcm-3, C05G5.5, ham-2, srh-141, acd-5, F41C3.8, dve-1, spig-16, let-413, decr-1.2, W01C8.5, gsr-1, F56D2.3, M01H9.2,
nhr-173, ckb-4, F59D12.2, smoc-1, rhgf-3, F22F4.9, nhr-129, tag-272, igcm-1, eps-8, K10H10.12, tig-2, F33G12.6, nhr-35, T22C1.11, F53A10.2, nhr-44, npr-41, K02E10.6, D1022.4, vpat-1, sec-61.A, gpn-1, smp-1, zmp-2,
crld-1, Y46G5A.8, nhr-168, F52E4.5, ncr-1, tns-1, F14B4.1, sma-5, T21G5.1, kin-36, Y9D1A.2, dhs-16, sec-16A.1, sup-37, miga-1, K06A4.7, C45B11.6, nhr-203, C04A2.15, B0303.7, M04D5.3, apr-1, tsn-1, F56D2.2, ckb-2,
tram-1, nspg-5, R01E6.2, F13A2.1, srlf-35, nhr-131, ddr-2, F43C11.10, kpc-1, R05H5.7, K01C8.2, sec-61.G, hsp-3, enpl-1, lgx-1, hum-2, txt-12, ZK836.3, dhc-1, R07B1.9, agr-1, lron-1, bath-10, Y37E11AM.3, ncam-1,
F47G9.4, F28F5.6, K10D3.4, R05D7.7, K11G12.6, gpa-4, cdh-5, Y61A9LA.7, Y34B4A.4, T02E9.5, F11E6.8, ctg-2, C53C11.5, M110.10, trap-1, Y45F10D.2, F28B4.4, Y46G5A.7, ptr-19, spin-2, ttr-54, Y66D12A.24, Y43E12A.2, pes-4, hyl-1,
cnp-2, F26F2.8, R09D1.12, ugt-57, nas-6, ntl-2.2, C14B1.2, ergi-1, nhr-182, C53B7.3, eyg-1, T28C6.3, ztf-16, ina-1, lam-3, T12E12.6, C54E4.4, ceh-53, trhr-1, H14N18.4, sec-62, inx-3, K03A11.6, F17A9.4, K11H12.5,
F59B10.3, F52F10.2, spp-22, pqn-73, lhfp-4, nhr-194, lrpc-1, C30G12.1, F26E4.7, trap-4, gldi-7, egl-18, Y57G11B.2, F56A8.9, nspb-11, F07C3.9, mam-1, phg-1, let-522, Y49A3A.4, D2005.6, rabr-1, tsp-16, C14B9.2, sec-61.B

Structure: mc1DL
Pharyngeal marginal cell
Identifier: WBbt:0004301
Parent terms: is a mc1
